# ESYT1

Organism: Homo sapiens
Source: Harmonizome dataset Pathway Commons Protein-Protein Interactions
Set type: interacting protein
Association: protein-protein associations from low-throughput or high-throughput protein-protein interaction data
Measurement: association by data aggregation

extended synaptotagmin-like protein 1.  (NCBI Entrez Gene Database, 23344)

Genes (1535):
AARS1, ABAT, ABCD1, ABCE1, ABCF1, ACAA1, ACACA, ACAD9, ACADVL, ACAT1, ACBD5, ACLY, ACO2, ACOT13, ACOT8, ACP1, ACSL1, ACSL3, ACSL4, ACSL5, ACSM3, ACSS2, ACTA2, ACTB, ACTBL2,
ACTC1, ACTG1, ACTG2, ACTN1, ACTN2, ACTN3, ACTN4, ACTR2, ACTR3, ADAMTSL4, ADAP1, ADD1, ADD3, ADK, AFDN, AFG3L2, AGPAT5, AGPS, AGR2, AHCY, AHNAK, AIFM1, AIMP1, AIMP2, AIP,
AK2, AKAP1, AKAP8, AKAP8L, AKR1C1, AKR7A2, AKT1, ALAD, ALDH18A1, ALDH1B1, ALDH1L2, ALDH2, ALDH3A2, ALDOA, ALDOC, ALYREF, ANKHD1, ANKRD17, ANP32A, ANP32B, ANPEP, ANXA1, ANXA11, ANXA2, ANXA7,
AP1B1, AP2A1, AP2A2, AP2B1, AP2M1, AP2S1, AP3B1, AP3D1, AP3S1, APEH, APEX1, APMAP, APOBEC3C, APOE, APRT, ARCN1, ARF1, ARF3, ARF4, ARF5, ARF6, ARFGEF1, ARFGEF2, ARHGAP1, ARHGAP4,
ARHGAP8, ARHGDIB, ARHGEF1, ARHGEF2, ARHGEF7, ARL1, ARL2, ARL8B, ARPC3, ARPC4, ARRB1, ASAH1, ASNS, ASPH, ATAD1, ATAD3A, ATAD3B, ATAD3C, ATG7, ATIC, ATL3, ATP1A1, ATP1A2, ATP1A3, ATP1A4,
ATP1B3, ATP2A1, ATP2A2, ATP2A3, ATP2B1, ATP2B2, ATP2B3, ATP2B4, ATP4A, ATP5F1A, ATP5F1B, ATP5F1C, ATP5F1D, ATP5ME, ATP5PB, ATP5PD, ATP5PO, ATP6V1A, ATP6V1B2, ATP6V1H, ATR, ATXN10, ATXN2L, AUP1, B3GAT3,
B3GNT1, BABAM2, BAG2, BAG6, BCAP31, BCAS2, BCLAF1, BLVRB, BMP2K, BMS1, BOLA2, BPNT1, BROX, BUB3, BYSL, BZW1, BZW2, C11orf58, C1QBP, CACYBP, CAD, CAMK2D, CAND1, CANX, CAP1,
CAPG, CAPN1, CAPN2, CAPNS1, CAPRIN1, CAPZA1, CAPZA2, CAPZB, CARD9, CARS1, CASP3, CAT, CAVIN1, CAVIN3, CBL, CBS, CBX3, CCAR1, CCDC22, CCDC86, CCNC, CCT2, CCT3, CCT4, CCT5,
CCT6A, CCT7, CCT8, CD2AP, CD9, CDC37, CDC42, CDC5L, CDC73, CDH1, CDK1, CDK19, CDK2, CDK5, CELF2, CERS1, CES2, CFL1, CFTR, CHCHD3, CHD4, CHI3L1, CHMP2A, CHMP4B, CIP2A,
CIRBP, CKAP4, CKAP5, CLCC1, CLGN, CLIC1, CLIC2, CLIC5, CLNS1A, CLPB, CLPTM1, CLPX, CLTA, CLTB, CLTC, CLTCL1, CNBP, CNDP2, CNN2, CNOT1, CNOT10, CNOT11, CNOT3, CNOT9, CNP,
COASY, COG1, COG4, COG6, COLGALT1, COMT, COPA, COPB1, COPB2, COPE, COPG1, COPG2, COPS2, COPS3, COPS4, COPS5, COPS6, COPS7A, COPS7B, COPS8, COPZ1, CORO1B, CORO1C, CORO7, CPNE1,
CPSF1, CPSF2, CPSF6, CPSF7, CPT1A, CRKL, CS, CSDE1, CSE1L, CSNK1A1, CSNK2A1, CSNK2B, CSTF1, CSTF3, CTCF, CTNNB1, CTNND1, CTPS1, CTPS2, CTSD, CTSH, CTTN, CUL2, CUL3, CUL4A,
CUL4B, CYB5R3, CYCS, CYFIP1, CYFIP2, CYP51A1, CYRIA, CYRIB, CYTH1, CYTH2, CYTH3, DAB2, DAGLB, DAP3, DARS1, DAZAP1, DBN1, DCPH1, DCTN2, DDB1, DDOST, DDRGK1, DDX1, DDX17, DDX18,
DDX20, DDX21, DDX27, DDX28, DDX39B, DDX3X, DDX42, DDX47, DDX5, DDX50, DDX54, DDX56, DDX6, DECR1, DHCR24, DHCR7, DHRS7, DHRS7B, DHX15, DHX16, DHX29, DHX30, DHX9, DIAPH1, DIMT1,
DKC1, DLD, DLST, DNAAF5, DNAJA1, DNAJA2, DNAJB1, DNAJB12, DNAJC13, DNAJC7, DNAJC9, DNM1, DNM1L, DNM2, DNM3, DNMT1, DOCK8, DPM1, DPY30, DPYSL2, DRG1, DSP, DSTN, DTD1, DTYMK,
DUSP23, DYNC1H1, DYNC1I2, DYNC1LI1, DYNC1LI2, EBNA1BP2, ECPAS, EDC4, EEF1A1, EEF1A2, EEF1B2, EEF1D, EEF1G, EEF2, EFHD2, EFTUD2, EHD1, EHD4, EIF2S1, EIF2S3, EIF3A, EIF3B, EIF3C, EIF3D, EIF3E,
EIF3F, EIF3H, EIF3I, EIF3K, EIF3L, EIF4A1, EIF4A2, EIF4A3, EIF4E, EIF4G1, EIF4G2, EIF4G3, EIF4H, EIF5, EIF5B, ELAVL1, ELMO1, ELMO2, EMD, EMG1, ENO1, EPB41, EPB41L1, EPB41L2, EPCAM,
EPHX1, EPN1, EPRS1, EPS15, EPS15L1, ERAP1, ERGIC3, ERLIN1, ERLIN2, ESD, ESF1, ESYT2, ESYT3, ETF1, ETFA, ETHE1, EWSR1, EXOC4, EXOC5, EXOSC5, EXOSC6, EZR, FAF2, FAM120A, FANCD2,
FANCI, FAR1, FAR2, FARSB, FASN, FAU, FBL, FDFT1, FEN1, FERMT2, FERMT3, FGFBP1, FIG4, FIP1L1, FIS1, FKBP1A, FKBP4, FKBP8, FLNA, FLNB, FLNC, FLOT1, FLOT2, FMR1, FN1,
FNTA, FNTB, FSCN1, FUBP1, FUBP3, FUS, FXR1, G3BP1, G3BP2, G6PD, GALE, GALK1, GANAB, GAPDH, GAR1, GARS1, GART, GCN1, GDI1, GDI2, GDPD1, GFPT1, GFPT2, GLMN, GLRX3,
GLUD1, GMPS, GNA12, GNA13, GNAI2, GNAI3, GNAL, GNAO1, GNAS, GNAT3, GNB1L, GNE, GNL2, GNL3, GNPAT, GOLGA2, GOLGA7, GOT1, GP1BB, GPA33, GPAT4, GPATCH4, GPI, GPN1, GRB2,
GRK2, GRK3, GRWD1, GSN, GSTK1, GSTO1, GSTP1, GTF2B, GTF3C1, GTF3C2, GTF3C4, GTF3C5, GTPBP10, GTPBP4, H1-10, H1-4, H1-5, H2AC1, H2AZ2, H2BC11, H2BC12L, H2BC13, H3-4, H4C6, HACD3,
HADHA, HADHB, HARS1, HARS2, HAT1, HAX1, HBA2, HBE1, HBG1, HBG2, HBZ, HDAC1, HDHD5, HDLBP, HEATR1, HEATR3, HEBP2, HECTD1, HEXIM1, HIP1, HIP1R, HK2, HLA-A, HLA-B, HLA-C,
HLA-H, HM13, HMGA1, HMGB1, HMGB2, HNF4A, HNRNPA0, HNRNPA1, HNRNPA2B1, HNRNPA3, HNRNPAB, HNRNPC, HNRNPD, HNRNPDL, HNRNPF, HNRNPH1, HNRNPH2, HNRNPH3, HNRNPK, HNRNPL, HNRNPM, HNRNPR, HNRNPU, HNRNPUL2, HP1BP3,
HPSE, HSD17B10, HSD17B12, HSD17B4, HSDL2, HSP90AA1, HSP90AA2P, HSP90AA4P, HSP90AB1, HSP90AB2P, HSP90AB4P, HSP90B1, HSPA1B, HSPA5, HSPA8, HSPA9, HSPB1, HSPD1, HSPE1, HSPG2, HSPH1, HUWE1, HYOU1, IARS1, IDH1,
IDH2, IDI1, IGF2BP1, IGF2BP2, IGF2BP3, IGF2R, IGHG1, IKBIP, IKBKB, IKBKG, ILF2, ILF3, ILK, ILKAP, IMMT, IMPDH2, INPP4B, INPPL1, IPO4, IPO5, IPO7, IPO8, IPO9, IQGAP1, IQGAP2,
IQGAP3, IST1, ITGA4, ITGA5, ITGA6, ITGAV, ITGB1, ITGB2, ITGB4, ITSN2, JUP, KANK2, KARS1, KCTD12, KHSRP, KIDINS220, KIF2C, KIF5A, KIF5B, KIF5C, KLC1, KLC4, KLHDC2, KNTC1, KPNA2,
KPNB1, KRAS, KRT1, KRT10, KRT16, KRT18, KRT19, KRT2, KRT31, KRT5, KRT6A, KRT77, KRT8, KRT9, KTN1, KYNU, LAMA5, LANCL1, LAP3, LARP1, LARP4, LARS1, LASP1, LBR, LCP1,
LDHA, LDHB, LETM1, LGALS1, LGALS3, LGALS4, LLGL2, LMAN2, LMBR1, LMNA, LMNB1, LONP1, LPCAT1, LPCAT2, LRBA, LRPPRC, LRRC59, LRRC8C, LSM12, LSM3, LTN1, LYAR, LYPLA1, LYPLA2, M6PR,
MACF1, MACROD1, MACROH2A1, MAGT1, MAP4, MAP7, MAPK1, MAPK3, MAPK8, MAPRE1, MARCKSL1, MARK2, MARS1, MATR3, MBNL1, MCM2, MCM3, MCM4, MCM5, MCM6, MCM7, MDH2, MDM2, MDN1, MED12,
MED13, MED13L, MED14, MED15, MED16, MED17, MED20, MED23, MED24, MED25, MED26, MED27, MED29, MED4, MED8, MED9, MEMO1, MICU2, MIF, MINPP1, MOGS, MON2, MPHOSPH10, MPP1, MRM1,
MROH1, MRPL12, MRPL13, MRPL15, MRPL18, MRPL19, MRPL40, MRPL41, MRPL43, MRPS12, MRPS14, MRPS15, MRPS17, MRPS18B, MRPS23, MRPS26, MRPS27, MRPS28, MRPS31, MRPS34, MRPS6, MRPS7, MRPS9, MRTO4, MSH2,
MSN, MTA2, MTDH, MTHFD1, MTREX, MTX1, MVB12A, MX1, MYBBP1A, MYH10, MYH11, MYH14, MYH9, MYL12B, MYL4, MYL6, MYL6B, MYO18A, MYO1B, MYO1C, MYO1E, MYO1F, MYO6, NAA15, NAA38,
NACA, NADSYN1, NAP1L1, NAPA, NAPG, NARS1, NAT10, NCAPD3, NCAPG, NCBP1, NCKAP1, NCKAP1L, NCLN, NCSTN, NDUFA2, NDUFA5, NDUFA9, NDUFS1, NDUFS2, NDUFS3, NDUFV2, NECAP2, NEDD4, NEK9, NHERF1,
NHP2, NIBAN1, NIF3L1, NIPSNAP1, NIPSNAP2, NLRX1, NME1, NME2, NOA1, NOC2L, NOC3L, NOC4L, NOM1, NOMO1, NONO, NOP14, NOP16, NOP53, NOP56, NOP58, NOP9, NPEPPS, NPM1, NQO1, NRDC,
NSDHL, NSF, NSUN2, NTPCR, NUCLEOLIN, NUDC, NUDT21, NUDT4, NUMA1, NUP155, NUP188, NUP205, NUP210, NUP214, NUP93, OGDH, OGDHL, OLA1, OPA1, OPLAH, OSBP, OSBPL8, OTUB1, OTULINL, OXSR1,
P4HB, PA2G4, PABPC1, PABPC3, PABPC4, PABPN1, PAFAH1B2, PAFAH1B3, PAICS, PARP1, PCBP1, PCBP2, PCK2, PCM1, PCMT1, PCNA, PDAP1, PDCD10, PDCD5, PDCD6, PDCD6IP, PDHA1, PDHB, PDIA3, PDIA4,
PDIA6, PDLIM5, PDS5A, PDXK, PDZD8, PELP1, PES1, PFDN2, PFKFB2, PFKL, PFKM, PFKP, PFN1, PGAM1, PGAM5, PGK1, PGM2, PGRMC1, PGRMC2, PHB1, PHB2, PHF5A, PHGDH, PHLDB1, PI4KA,
PICALM, PIGS, PIK3R2, PIKFYVE, PIN1, PIP4K2C, PITPNB, PKLR, PKM, PKN2, PKP3, PLA2G4A, PLAA, PLCB3, PLCD3, PLEC, PLEK2, PLIN3, PLK1, PLLP, PLOD1, PLRG1, PLS1, PLS3, PMVK,
PNO1, PNP, PNPLA6, POLD1, POLR1A, POLR1C, POLR1G, POLR2A, POLR2B, POLR2C, POLR2E, POLRMT, POP1, POTEE, PPA1, PPA2, PPIA, PPIB, PPID, PPIH, PPIL1, PPP1CA, PPP1CB, PPP1CC, PPP1R10,
PPP2CA, PPP2CB, PPP2R1A, PPP2R2A, PPP2R2D, PPP6C, PPT1, PRDX1, PRDX2, PRDX3, PRDX6, PRKACA, PRKACB, PRKAG1, PRKAR2A, PRKCA, PRKCB, PRKCD, PRKDC, PRMT1, PRMT5, PRPF19, PRPF3, PRPF4, PRPF6,
PRPF8, PRPS2, PRR4, PRRC2C, PRXL2A, PSMA1, PSMA2, PSMA4, PSMA5, PSMA6, PSMA7, PSMB1, PSMB2, PSMB3, PSMB5, PSMC1, PSMC3, PSMC4, PSMC5, PSMC6, PSMD1, PSMD11, PSMD12, PSMD13, PSMD14,
PSMD2, PSMD3, PSMD6, PSMD7, PSMD9, PSME3, PSMG1, PSMG2, PTBP1, PTCD3, PTER, PTGES2, PTGES3, PTK2B, PTOV1, PTPN1, PTPN11, PTPN23, PTPN9, PUF60, PUM1, PUM3, PUS1, PYCR1, PYCR2,
PYGB, QARS, QKI, RAB10, RAB11A, RAB11B, RAB14, RAB1A, RAB2A, RAB35, RAB4A, RAB5B, RAB5C, RAB6A, RAB7A, RAB8A, RABL6, RAC1, RAC2, RACK1, RAD23B, RAE1, RAI14, RALA, RALB,
RALY, RAN, RANBP1, RAP1B, RAP2B, RAP2C, RARS1, RAVER1, RBBP4, RBM12, RBM14, RBM15, RBM19, RBM26, RBM3, RBM39, RBM4, RBM42, RBMX, RCC1, RCC2, RDH11, RDH13, REPS1, RFC3,
RFC4, RHEB, RNH1, RNPEP, RPA1, RPA2, RPA3, RPL10, RPL10A, RPL11, RPL12, RPL13, RPL13A, RPL14, RPL15, RPL17, RPL18, RPL18A, RPL19, RPL21, RPL22, RPL23, RPL23A, RPL24, RPL26,
RPL26L1, RPL27, RPL27A, RPL28, RPL29, RPL3, RPL30, RPL31, RPL32, RPL35, RPL36, RPL38, RPL4, RPL5, RPL6, RPL7, RPL7A, RPL8, RPLP0, RPLP2, RPN1, RPN2, RPS10, RPS11, RPS12,
RPS13, RPS14, RPS15, RPS15A, RPS16, RPS17, RPS18, RPS19, RPS2, RPS20, RPS21, RPS23, RPS24, RPS25, RPS26, RPS27, RPS28, RPS29, RPS3, RPS3A, RPS4X, RPS5, RPS6, RPS6KA1, RPS6KA2,
RPS6KA3, RPS7, RPS8, RPS9, RPSA, RRAS, RRM1, RRP12, RSL1D1, RSU1, RTCB, RTN4, RTRAF, RUVBL1, RUVBL2, S100A7, S100A8, SACM1L, SAR1A, SAR1B, SARNP, SARS1, SART1, SART3, SCAMP3,
SCAP, SCCPDH, SCFD1, SCFD2, SCO2, SCP2, SCRIB, SCYL1, SDAD1, SDCBP, SDHA, SDHB, SEC22B, SEC23A, SEC23B, SEC24C, SEC31A, SEC61A1, SEC61B, SEC63, SEPTIN11, SEPTIN2, SEPTIN7, SEPTIN9, SERBP1,
SERPINB1, SERPINB6, SERPINB8, SERPINH1, SET, SF1, SF3A1, SF3A3, SF3B1, SF3B2, SF3B3, SFPQ, SFXN1, SFXN3, SGPL1, SGTA, SH3BP1, SHMT2, SIN3A, SIPA1, SLC1A3, SLC1A5, SLC25A1, SLC25A12, SLC25A13,
SLC25A24, SLC25A3, SLC25A5, SLC27A2, SLC2A1, SLC3A2, SLC7A5, SLIRP, SLTM, SMAP2, SMARCA4, SMARCA5, SMARCB1, SMC1A, SMC3, SMCHD1, SMG1, SNAP23, SNAPIN, SND1, SNRNP200, SNRNP70, SNRPA, SNRPA1, SNRPB,
SNRPB2, SNRPC, SNRPD1, SNRPD2, SNRPD3, SNRPE, SNRPF, SNU13, SNX2, SNX3, SNX5, SOX15, SPAG5, SPTAN1, SPTBN1, SPTLC1, SPTLC2, SQOR, SREK1, SRI, SRM, SRP14, SRP54, SRP68, SRP72,
SRP9, SRPK1, SRPRA, SRPRB, SRSF1, SRSF11, SRSF3, SRSF6, SRSF9, SSB, SSBP1, SSR4, SSRP1, ST13, ST13P4, STARD10, STAT1, STAT3, STAT5B, STIP1, STMN1, STOM, STON2, STRN3, STT3A,
STT3B, STX4, STXBP2, STXBP3, STXBP5, SUB1, SUCLA2, SUN2, SUPT16H, SUPT5H, SURF4, SYK, SYNCRIP, SYNE1, TAF15, TAGLN2, TALDO1, TARDBP, TARS1, TARS2, TBC1D15, TBC1D4, TBCD, TCERG1, TCP1,
TECR, TFAM, TFB2M, TFRC, TGM2, THRAP3, TIAL1, TIMM44, TIMM50, TJP1, TK1, TKFC, TKT, TLN1, TM9SF4, TMED10, TMED9, TMEM109, TMEM161A, TMEM33, TMOD2, TMOD3, TMPO, TMX1, TNPO1,
TNPO2, TOMM34, TOMM70, TOP1, TOP2A, TOR1AIP1, TP53I3, TPD52, TPD52L2, TPI1, TPM1, TPM3, TPP1, TPR, TPT1, TRAFD1, TRAP1, TRIM25, TRIM28, TRIP13, TRMT112, TRMT6, TRMT61A, TSLIG3B, TSPAN8,
TSR1, TTC39B, TTC9C, TTI1, TTLL12, TUBA1A, TUBA1B, TUBA1C, TUBA3C, TUBAL3, TUBB, TUBB1, TUBB2A, TUBB3, TUBB4A, TUBB4B, TUBB6, TUBB8, TUFM, TXN, TYMS, U2AF1, U2AF2, UBA1, UBA52,
UBA7, UBAP2L, UBC, UBD, UBE2L3, UBE2M, UBE2N, UBE2NL, UBE2O, UBE3C, UBL5, UBQLN1, UBR4, UBXN1, UCK2, UFL1, UGDH, UNC45A, UPF1, UQCRC2, USP10, USP15, USP39, UTP14A, UTP18,
UTP23, UTP3, VAC14, VAMP8, VAPA, VARS1, VASP, VAT1, VCAM1, VCL, VCP, VDAC1, VDAC2, VIM, VPS26A, VPS28, VPS35, VPS45, VPS51, VSNL1, VTA1, WASHC5, WDR1, WDR11, WDR36,
WDR77, WRNIP1, XPO1, XPO4, XPO5, XPO7, XPOT, XRCC4, XRCC5, XRCC6, XRN2, YARS1, YBX1, YBX3, YES1, YME1L1, YTHDF2, YWHAB, YWHAE, YWHAG, YWHAH, YWHAQ, YWHAZ, ZC3H15, ZC3H4,
ZC3HAV1, ZCCHC3, ZFP91, ZMPSTE24, ZNF326, ZNF787, ZNFX1, ZW10, ZWILCH, ZYX

Link: http://www.ncbi.nlm.nih.gov/gene/23344
